Thymus
Rattus norvegicus, miEAA, Published expressed tissue mature

microRNAs (258):
rno-miR-582-5p, rno-miR-298-5p, rno-miR-20a-5p, rno-miR-30c-2-3p, rno-miR-363-3p, rno-miR-190a-5p, rno-miR-9a-5p, rno-miR-374-5p, rno-miR-126a-5p, rno-miR-214-3p, rno-miR-29c-3p, rno-miR-30a-3p, rno-miR-125b-5p, rno-miR-128-2-5p, rno-miR-130b-5p, rno-miR-3573-3p, rno-miR-30d-3p, rno-miR-29a-5p, rno-miR-296-5p, rno-miR-449a-5p, rno-miR-128-3p, rno-miR-103-3p, rno-miR-125a-5p, rno-miR-10a-5p, rno-miR-3549,
rno-miR-32-5p, rno-miR-1-5p, rno-miR-532-3p, rno-miR-3559-5p, rno-miR-125a-3p, rno-miR-652-3p, rno-miR-20b-3p, rno-let-7f-5p, rno-miR-30e-5p, rno-miR-210-3p, rno-miR-674-3p, rno-miR-140-5p, rno-miR-186-5p, rno-miR-219a-5p, rno-miR-27b-3p, rno-miR-199a-3p, rno-let-7c-5p, rno-miR-132-3p, rno-miR-188-5p, rno-miR-365-3p, rno-miR-99b-5p, rno-miR-142-3p, rno-miR-1188-3p, rno-miR-20a-3p, rno-miR-10b-5p,
rno-miR-872-3p, rno-miR-874-3p, rno-miR-3547, rno-miR-30b-5p, rno-miR-29a-3p, rno-miR-877, rno-miR-350, rno-miR-145-5p, rno-miR-3593-5p, rno-miR-23b-3p, rno-miR-505-5p, rno-miR-9a-3p, rno-miR-423-5p, rno-miR-101b-3p, rno-miR-106b-5p, rno-miR-340-3p, rno-miR-193a-3p, rno-miR-146b-5p, rno-miR-542-3p, rno-miR-3562, rno-miR-345-5p, rno-miR-211-5p, rno-miR-30c-1-3p, rno-miR-200a-3p, rno-miR-15b-3p,
rno-let-7e, rno-miR-342-3p, rno-miR-352, rno-miR-499-5p, rno-miR-92a-3p, rno-miR-362-5p, rno-miR-202-3p, rno-miR-672-5p, rno-miR-183-5p, rno-miR-324-3p, rno-miR-148b-3p, rno-miR-24-3p, rno-miR-30b-3p, rno-miR-378a-3p, rno-miR-17-5p, rno-miR-347, rno-miR-466b-3p, rno-miR-142-5p, rno-miR-484, rno-miR-31a-5p, rno-miR-106b-3p, rno-miR-19b-3p, rno-miR-872-5p, rno-let-7d-3p, rno-miR-22-3p,
rno-miR-1249, rno-miR-30c-5p, rno-miR-130a-3p, rno-miR-26a-5p, rno-miR-196c-5p, rno-miR-3085, rno-miR-351-3p, rno-miR-98-5p, rno-miR-196b-5p, rno-miR-129-2-3p, rno-miR-192-5p, rno-miR-188-3p, rno-miR-361-3p, rno-miR-331-5p, rno-miR-760-3p, rno-miR-409a-3p, rno-miR-17-1-3p, rno-miR-135a-5p, rno-miR-532-5p, rno-miR-194-5p, rno-miR-19a-3p, rno-miR-3593-3p, rno-miR-7a-1-3p, rno-miR-124-3p, rno-miR-93-5p,
rno-miR-150-5p, rno-miR-664-3p, rno-miR-450a-5p, rno-miR-92b-3p, rno-miR-151-5p, rno-miR-191a-3p, rno-miR-3580-3p, rno-miR-29c-5p, rno-miR-129-1-3p, rno-miR-25-3p, rno-miR-222-3p, rno-miR-196a-5p, rno-miR-130b-3p, rno-miR-195-5p, rno-miR-551b-3p, rno-miR-342-5p, rno-miR-652-5p, rno-miR-301a-3p, rno-miR-369-3p, rno-miR-143-3p, rno-miR-421-3p, rno-miR-3558-3p, rno-miR-223-3p, rno-miR-30a-5p, rno-miR-20b-5p,
rno-miR-181b-5p, rno-miR-26b-5p, rno-miR-340-5p, rno-miR-140-3p, rno-miR-99a-5p, rno-miR-27a-3p, rno-miR-30d-5p, rno-miR-101a-3p, rno-miR-30e-3p, rno-let-7b, rno-let-7a-1-3p, rno-miR-204-5p, rno-miR-3544, rno-miR-205, rno-miR-702-3p, rno-miR-136-5p, rno-let-7d, rno-miR-138-5p, rno-miR-29b-3p, rno-miR-582-3p, rno-miR-34c-5p, rno-miR-3588, rno-miR-224-5p, rno-miR-181b-1-3p, rno-miR-511-3p,
rno-miR-203a-3p, rno-let-7i, rno-miR-133b-3p, rno-miR-331-3p, rno-miR-335, rno-miR-2985, rno-miR-455-3p, rno-miR-26b-3p, rno-miR-10b-3p, rno-miR-181a-1-3p, rno-miR-19b-1-5p, rno-miR-21-5p, rno-miR-369-5p, rno-miR-141-3p, rno-miR-218a-5p, rno-miR-181c-5p, rno-miR-466b-2-3p, rno-miR-328a-3p, rno-miR-326-3p, rno-miR-301b-3p, rno-miR-24-2-5p, rno-miR-126a-3p, rno-miR-455-5p, rno-miR-99b-3p, rno-miR-1949,
rno-miR-16-5p, rno-miR-483-5p, rno-miR-290, rno-miR-181a-5p, rno-miR-598-3p, rno-miR-328a-5p, rno-miR-199a-5p, rno-miR-361-5p, rno-miR-15b-5p, rno-miR-451-5p, rno-miR-362-3p, rno-miR-1-3p, rno-miR-139-3p, rno-miR-212-3p, rno-miR-96-5p, rno-miR-23a-3p, rno-miR-200b-3p, rno-miR-320-3p, rno-miR-28-5p, rno-miR-18a-5p, rno-miR-200c-3p, rno-miR-378a-5p, rno-miR-503-5p, rno-miR-3584-5p, rno-miR-873-5p,
rno-miR-34a-5p, rno-miR-429, rno-miR-667-3p, rno-miR-211-3p, rno-miR-494-3p, rno-miR-107-3p, rno-let-7b-3p, rno-miR-345-3p, rno-miR-135b-5p, rno-miR-185-5p, rno-miR-146a-5p, rno-miR-483-3p, rno-miR-34b-5p, rno-miR-150-3p, rno-miR-7a-5p, rno-miR-322-5p, rno-miR-221-3p, rno-miR-152-3p, rno-miR-338-3p, rno-miR-497-5p, rno-miR-181d-5p, rno-miR-505-3p, rno-miR-100-5p, rno-miR-500-3p, rno-miR-466b-5p,
rno-miR-324-5p, rno-miR-327, rno-let-7a-5p, rno-miR-33-5p, rno-miR-425-5p, rno-miR-22-5p, rno-miR-7b, rno-miR-1224
